Organism: Mus musculus
Source: Gene Ontology annotations
Aspect: molecular function
Evidence codes: IDA direct assay; IEA electronic annotation; ISO sequence orthology; ISS sequence or structural similarity

Genes annotated directly (1):
- Slc25a45 (solute carrier family 25, member 45): enables, IDA PMID:41505503; ISS; IEA; ISO

GO term: N(6),N(6),N(6)-trimethyl-L-lysine transmembrane transporter activity
Enables the transfer of N(6),N(6),N(6)-trimethyl-L-lysine from one side of a membrane to the other.
Identifier: GO:7770026
Parent terms: is a L-amino acid transmembrane transporter activity
